Organism: Xenopus tropicalis
Source: Gene Ontology annotations
Aspect: biological process
Evidence codes: IBA biological aspect of ancestor

Genes annotated directly (1):
- mtus1 (microtubule associated scaffold protein 1): involved in, IBA

Further genes annotated to more specific terms (2):
akirin1, cmklr1

GO term: regulation of macrophage chemotaxis
Any process that modulates the rate, frequency or extent of macrophage chemotaxis. Macrophage chemotaxis is the movement of a macrophage in response to an external stimulus.
Identifier: GO:0010758
Parent terms: is a regulation of leukocyte chemotaxis; is a regulation of macrophage migration
Regulates: regulates macrophage chemotaxis
Child terms with annotated genes: positive regulation of macrophage chemotaxis (2)
